# hereditary spastic paraplegia 46

Organism: Danio rerio
Source: Alliance of Genome Resources disease annotations
Evidence codes: IEA electronic annotation

A hereditary spastic paraplegia that has material basis in mutation in the GBA2 gene on chromosome 9p.

Associated genes (1):
- gba2 (glucosylceramidase beta 2): implicated via orthology, IEA based on GBA2 (Hsa)

Identifier: DOID:0110798
Synonyms: autosomal recessive spastic paraplegia 46; autosomal recessive spastic paraplegia type 46; GBA2-RELATED CONDITION; SPG46
Parent terms: is a autosomal recessive disease; is a hereditary spastic paraplegia
